# neurooculocardiogenitourinary syndrome

Organism: Rattus norvegicus
Source: Alliance of Genome Resources disease annotations
Evidence codes: IEA electronic annotation

A syndrome characterized by impaired growth and anomalies of the ocular, craniofacial, neurologic, cardiovascular, genitourinary, skeletal, and gastrointestinal systems that has material basis in heterozygous mutation in the WDR37 gene on chromosome 10p15.3.

Associated genes (1):
- Wdr37 (WD repeat domain 37): implicated via orthology, IEA based on WDR37 (Hsa), Wdr37 (Dme)

Identifier: DOID:0111675
Synonyms: NOCGUS
Parent terms: is a autosomal dominant disease; is a syndrome
